Set: microtubule polymerization or depolymerization (GO:0031109)
Species: Caenorhabditis elegans
Database: WormEnrichr library GO Biological Process GeneRIF Predicted zscore
Set type: genes predicted for the term from their co-expression with genes already linked to it

Genes (200):
nra-3, attf-3, zyg-9, phf-10, F53B3.5, npp-10, cbp-1, Y48G1C.8, ccr-4, mask-1, emb-30, let-502, chdp-1, src-1, inx-3, pqn-80, trr-1, capg-1, hrpr-1, spat-3, scc-1, ldb-1, sas-1, spdl-1, EEED8.15,
par-3, Y53F4B.9, xpo-1, gei-4, pygo-1, ced-4, lin-36, csk-1, C52B9.8, sdc-1, eya-1, spc-1, dpy-26, sax-7, him-1, swsn-4, mig-38, C50F2.2, rin-1, wnk-1, dlgr-1, adr-1, scc-3, wdr-20, gsox-1,
sam-10, vab-1, hrpa-1, egl-27, sax-3, pcmd-1, ced-9, atm-1, spk-1, lsy-22, smc-4, snrp-200, pig-1, ebax-1, noca-1, W05H9.2, cash-1, set-19, hbl-1, crb-1, baz-2, taf-2, pkn-1, cdl-1, cdc-25.2,
gex-2, chd-7, npp-6, ekl-4, sup-17, pqn-59, pqn-65, cyk-1, rga-4, pqn-41, dpy-27, dnc-1, emb-5, isw-1, prp-8, citk-2, B0511.12, efn-4, cnk-1, W05H9.4, ssl-1, F12F6.1, elks-1, citk-1, tol-1,
ppm-1.D, zfp-1, lgl-1, let-711, htz-1, pqe-1, unc-40, F36D4.5, chd-3, cam-1, mrck-1, mbk-2, ani-1, sdn-1, C32D5.10, afd-1, coh-1, mab-20, spr-5, pqn-87, nlr-1, T09B4.5, F52D10.2, F14B4.1, bet-1,
F31A3.5, let-526, pbrm-1, arid-1, mix-1, hmp-2, unc-71, ceh-44, F46H5.4, smc-3, tres-1, lat-1, sma-1, igcm-3, dpy-28, hmp-1, dpy-21, dlg-1, pis-1, pola-1, ten-1, apr-1, Y48G1C.12, ddr-2, hcp-6,
cdh-4, top-2, egrh-3, tam-1, ing-3, epc-1, lron-11, mel-11, sys-1, nrd-1, T24B8.7, cnt-2, swsn-1, sur-2, rbr-2, rig-4, ubr-5, T26C12.3, mel-28, C06B8.7, apc-17, mes-4, syd-2, swsn-7, cip-2A,
jmjd-2, dip-2, icp-1, hmr-1, npp-3, tebp-1, osg-1, mep-1, gei-8, ceh-58, lin-13, cyk-4, unc-84, let-418, sftb-1, rbm-26, bltp-2, set-16, pole-1, bet-2, skr-21, mcd-1, grdn-1, spt-5, ama-1
